Organism: Homo sapiens
Source: Human Phenotype Ontology gene annotations

Genes with this phenotype in their diseases (1):
- ARID2 (AT-rich interaction domain 2): Coffin-Siris syndrome 6 (OMIM:617808, 1/1)

Phenotype: Unusual VZV skin infection
Varicella-zoster virus (VZV) skin infection including chickenpox or herpes zoster that is unusually severe or persistent.
Identifier: HP:5210235
Synonyms: Chickenpox; Varicella-zoster virus skin infection; Zoster
Parent terms: is a Unusual VZV infection; is a Unusual viral skin infection
